Oxidative Damage Mus musculus WP1496
Mus musculus, Enrichr library WikiPathways 2016

Set type: genes taking part in a curated pathway
Resource: http://www.wikipathways.org/index.php/Download_Pathways

Genes (37):
Casp9, Nfkb1, Apaf1, Bad, Map2k4, Nfkbie, C1ra, Map3k1, Tnfrsf1b, C2, C1qb, C1s1, Mapk13, Cr2, Cdkn1a, Pcna, C1qa, Bak1, C5ar1, Mapk10, Gadd45a, Traf1, Cdkn1b, Cycs, Tdp2,
C1qc, Map3k9, C3ar1, Hc, Bcl2, Casp3, Traf3, Tnk2, Traf6, Tnf, Bag4, Traf2
